Organism: Mus musculus
Source: miEAA, GO Annotations indirect mature

microRNAs (21):
mmu-miR-1a-3p, mmu-miR-466l-3p, mmu-miR-467f, mmu-miR-495-3p, mmu-miR-146a-5p, mmu-miR-3065-5p, mmu-miR-1199-5p, mmu-miR-3110-5p, mmu-miR-410-3p, mmu-miR-362-5p, mmu-miR-1192, mmu-miR-297b-3p, mmu-miR-344d-3p, mmu-miR-344e-3p, mmu-miR-297b-5p, mmu-miR-466f-3p, mmu-miR-669f-3p, mmu-miR-425-5p, mmu-miR-146b-5p, mmu-miR-5125, mmu-miR-30e-5p

microRNA set: modification-dependent protein binding (GO:0140030)
